GO term: tyrosyl-tRNA aminoacylation
Species: Rattus norvegicus
Database: Gene Ontology annotations
Description: The process of coupling tyrosine to tyrosyl-tRNA, catalyzed by tyrosyl-tRNA synthetase. The tyrosyl-tRNA synthetase is a class-I synthetase. The activated amino acid is transferred to the 2'-OH group of a tyrosine-accetping tRNA. The 2'-O-aminoacyl-tRNA will ultimately migrate to the 3' position via transesterification.
Identifier: GO:0006437
Parent terms: is a tRNA aminoacylation for protein translation
Child terms with annotated genes: mitochondrial tyrosyl-tRNA aminoacylation (1)
Aspect: biological process
Evidence codes: IEA electronic annotation; ISO sequence orthology

Genes annotated directly (2):
- Yars2 (tyrosyl-tRNA synthetase 2): involved in, IEA
- Yars1 (tyrosyl-tRNA synthetase 1): involved in, IEA; ISO
